endoplasmic reticulum-endosome tether activity
Sus scrofa, Gene Ontology annotations

The binding activity of a molecule that brings together an endosome membrane and an ER membrane either via membrane lipid binding or by interacting with an endosome protein, to establish and facilitate organelle exchange.

Identifier: GO:0170016
Parent terms: is a endoplasmic reticulum-organelle membrane tether activity
Aspect: molecular function
Evidence codes: IEA electronic annotation

Genes annotated directly (1):
- ZFYVE27 (zinc finger FYVE-type containing 27): enables, IEA
